mitophagy (GO:0000423)
Caenorhabditis elegans, WormEnrichr library GO Biological Process AutoRIF Predicted zscore

Set type: genes predicted for the term from their co-expression with genes already linked to it

Genes (200):
K05F1.6, attf-4, unc-16, unc-112, unc-94, feh-1, adm-2, M02E1.1, ptp-1, klc-2, dip-2, F10G8.8, gldi-9, camt-1, rig-1, unc-53, nlg-1, Y54G2A.26, miz-1, rei-2, W06H8.6, ZC443.3, zag-1, T14B1.1, daf-5,
nrx-1, mig-38, F07C6.4, ldb-1, ddr-2, pkc-1, unc-36, unc-49, gfrl-1, hif-1, olrn-1, C29H12.6, eps-8, ttyh-1, tag-278, unc-9, cdh-1, ptp-3, Y64G10A.7, wdr-62, dnbp-1, dep-1, C34F6.10, unc-70, lrch-1,
tpa-1, atgp-1, aex-3, rrc-1, rbc-1, mig-10, exc-5, hlb-1, frm-7, unc-2, toca-1, cst-2, sorb-1, mig-39, fdgt-1, lin-14, rgl-1, let-756, plx-1, C35E7.2, dyc-1, cfi-1, vhp-1, B0198.3, deb-1,
C24A8.6, egl-30, klp-4, jmjd-3.1, fln-2, lin-17, zfp-1, T23F2.2, Y39G10AR.11, F33G12.6, W05F2.4, mnk-1, nhr-1, toe-4, F54C8.6, T28D6.4, pac-1, sup-12, F32B5.7, magi-1, K09F5.6, zoo-1, ephx-1, C11E4.6, mlk-1,
nlr-1, tax-6, mrp-1, shn-1, rpm-1, rsf-1, T01E8.1, unc-83, apa-2, unc-14, W03G11.4, F26F12.3, rga-9, unc-44, somi-1, gid-2, jph-1, etr-1, K02A6.3, fbxl-1, T13H5.1, exc-7, unc-13, F25F8.1, lin-59,
unc-103, kpc-1, plc-1, smp-1, rig-3, mef-2, pes-4, mpz-1, inx-1, dlg-1, frm-3, ncx-2, dgk-1, egl-10, hda-4, fmil-1, kin-2, bug-1, ajm-1, Y97E10AR.1, gbb-1, madd-2, unc-68, R04E5.8, nhl-1,
nhr-45, lst-6, acy-3, Y43F8C.3, par-1, unc-108, egl-44, aat-3, bam-2, daf-19, syg-1, F28C1.3, pry-1, noca-2, egl-13, let-526, pef-1, egal-1, dyn-1, zfh-2, ztf-17, unc-33, gpcp-1, nkb-1, plx-2,
sma-9, tub-2, sek-1, hlh-30, ZC190.4, spv-1, myrf-2, egl-8, scd-1, unc-82, unc-73, dys-1, gpb-1, wdfy-3, sup-37, slo-1, tln-1, F43B10.1, jac-1, nhr-3, K10C3.4, pitp-1, ikb-1, spc-1, pat-4
